Organism: Drosophila melanogaster
Source: Alliance of Genome Resources disease annotations
Evidence codes: IEA electronic annotation

Associated genes (1):
- Rnb (R and B): implicated via orthology, IEA based on ARMC5 (Hsa)

Disease: ACTH-independent macronodular adrenal hyperplasia 2
An ACTH-independent macronodular adrenal hyperplasia that has material basis in a combination of autosomal dominant and second hit somatic mutation in the ARMC5 gene on chromosome 16p11.2.
Identifier: DOID:0111624
Synonyms: AIMAH2; macronodular adrenal hyperplasia 2; primary macronodular adrenal hyperplasia
Parent terms: is a ACTH-independent macronodular adrenal hyperplasia; is a Cushing Syndrome
